# translation regulator activity

Organism: Saccharomyces cerevisiae S288C
Source: Gene Ontology annotations
Aspect: molecular function
Evidence codes: IBA biological aspect of ancestor; IDA direct assay; IEA electronic annotation; IGI genetic interaction; IMP mutant phenotype; NAS non-traceable author statement

Any molecular function involved in the regulation of initiation, activation, perpetuation, repression or termination of polypeptide synthesis at the ribosome.

Genes annotated directly (11):
- AEP1 (Aep1p): enables, IMP PMID:21454598; IEA
- ASC1 (40S ribosomal protein RACK1 ASC1): enables, IEA
- ATP22 (Atp22p): enables, IGI with ATP6 (has input ATP6) PMID:17110482; IMP (has input ATP6) PMID:17110482; IEA
- CBS1 (Cbs1p): enables, IMP PMID:3033440
- CBS2 (Cbs2p): enables, IMP PMID:3329045
- GIS2 (mRNA-binding translational activator GIS2): enables, IDA PMID:21277287; IBA
- MRX4 (Mrx4p): enables, IMP (part of regulation of translational initiation; occurs in mitochondrial matrix) PMID:40637229
- MSS51 (Mss51p): enables, IMP PMID:19710419
- PET111 (Pet111p): enables, IMP PMID:3034718
- PET494 (Pet494p): enables, IMP PMID:2833749
- PET54 (Pet54p): enables, IMP PMID:2548921

Complexes and other annotated entities (4):
- 60S cytosolic large ribosomal subunit: enables, NAS PMID:3897837
- 54S mitochondrial large ribosomal subunit: enables, NAS PMID:25609543
- 37S mitochondrial small ribosomal subunit: enables, NAS PMID:25609543
- 40S cytosolic small ribosomal subunit: enables, NAS PMID:15340087

Further genes annotated to more specific terms (54):
PET309, YNCG0039W, tL(UAA)Q, SMY2, YNCB0005C, YNCH0001W, YNCD0020W, YNCM0009C, YNCP0016W, YNCK0012C, YNCO0004C, YNCM0007C, YNCM0020W, YNCE0013W, YNCB0006W, SUF17, YNCD0008W, YNCE0005W, YNCP0023W, YNCG0025C, PUF6, TIS11, SUP51, SSD1, LSO2,
SOV1, YNCF0008C, YNCD0001W, YNCD0006W, SUF20, YNCD0019C, YNCL0002C, YNCG0043C, SUF23, tH(GUG)Q, YNCJ0023C, YNCK0004W, YNCE0021C, YNCE0004C, YNCG0003C, SYH1, YNCA0006C, YNCG0011W, SUF16, YNCG0027W, YNCP0009W, YNCL0049C, YNCJ0017C, YNCH0004C, STM1,
YNCB0001W, YNCB0012W, YNCG0046W, YNCN0020C

Identifier: GO:0045182
Parent terms: is a molecular_function
Child terms with annotated genes: translation activator activity (2); translation repressor activity (52)
